# sustained spicule protraction defective

Organism: Caenorhabditis elegans
Source: WormBase phenotype annotations

Males exhibit defects in the prolonged, tonic, spicule extrusion through the vulva prior to sperm transfer.

Genes whose perturbation gives this phenotype (3):
- lev-11 (Levamisole resistant protein 11;Tropomyosin;Tropomyosin isoforms a/b/d/f;Tropomyosin isoforms c/e): (allele) WBPaper00005799
- unc-103 (Cyclic nucleotide-binding domain-containing protein;Potassium voltage-gated channel unc-103): (allele) WBPaper00005799
- unc-43 (Calcium/calmodulin-dependent protein kinase II association-domain domain-containing protein;Calcium/calmodulin-dependent protein kinase type II): (allele) WBPaper00031105

Identifier: WBPhenotype:0004008
Parent terms: is a spicule protraction variant
